Organism: Homo sapiens
Source: miEAA, NPInter mature

microRNAs (114):
hsa-miR-3163, hsa-miR-1323, hsa-miR-374b-3p, hsa-miR-664a-3p, hsa-miR-301b-3p, hsa-miR-617, hsa-miR-374a-3p, hsa-miR-1271-5p, hsa-miR-182-3p, hsa-miR-543, hsa-miR-577, hsa-miR-15a-3p, hsa-miR-2115-3p, hsa-miR-759, hsa-miR-224-3p, hsa-miR-3133, hsa-miR-877-3p, hsa-miR-4310, hsa-miR-548e-3p, hsa-miR-30e-3p, hsa-miR-520d-3p, hsa-miR-107, hsa-miR-429, hsa-miR-4282, hsa-miR-622,
hsa-miR-545-3p, hsa-miR-382-3p, hsa-miR-202-3p, hsa-miR-625-3p, hsa-miR-1305, hsa-miR-888-3p, hsa-miR-300, hsa-miR-498-5p, hsa-miR-6838-5p, hsa-miR-128-3p, hsa-miR-7-2-3p, hsa-miR-16-1-3p, hsa-miR-30c-1-3p, hsa-miR-200b-3p, hsa-miR-1270, hsa-miR-205-3p, hsa-miR-568, hsa-miR-1276, hsa-miR-655-3p, hsa-miR-136-3p, hsa-miR-873-5p, hsa-miR-548a-3p, hsa-miR-488-3p, hsa-miR-485-3p, hsa-miR-186-3p,
hsa-miR-583, hsa-miR-16-2-3p, hsa-miR-381-3p, hsa-miR-340-3p, hsa-miR-195-3p, hsa-miR-20b-3p, hsa-miR-567, hsa-miR-138-1-3p, hsa-miR-708-3p, hsa-miR-208a-3p, hsa-miR-369-3p, hsa-miR-513a-3p, hsa-miR-548x-3p, hsa-miR-7-1-3p, hsa-miR-4261, hsa-miR-3125, hsa-miR-30d-3p, hsa-miR-30a-3p, hsa-miR-338-3p, hsa-miR-499a-3p, hsa-miR-302c-3p, hsa-miR-1283, hsa-miR-1264, hsa-miR-27a-3p, hsa-miR-27b-3p,
hsa-miR-19b-1-5p, hsa-miR-548p, hsa-miR-19b-2-5p, hsa-miR-103a-2-5p, hsa-miR-4280, hsa-miR-19a-3p, hsa-miR-454-3p, hsa-miR-223-3p, hsa-miR-424-3p, hsa-miR-4305, hsa-miR-142-3p, hsa-miR-200c-3p, hsa-miR-548m, hsa-miR-548u, hsa-miR-3120-3p, hsa-miR-96-3p, hsa-miR-30b-3p, hsa-miR-1183, hsa-miR-548c-3p, hsa-miR-1256, hsa-miR-548f-3p, hsa-miR-524-3p, hsa-miR-410-3p, hsa-miR-298, hsa-miR-620,
hsa-miR-548g-3p, hsa-miR-15b-3p, hsa-miR-497-3p, hsa-miR-589-3p, hsa-miR-421, hsa-miR-548o-3p, hsa-miR-10a-3p, hsa-miR-208b-3p, hsa-miR-301a-3p, hsa-miR-494-3p, hsa-miR-129-2-3p, hsa-miR-600, hsa-miR-3171, hsa-miR-3143

microRNA set: PPIL4
